Organism: Mus musculus
Source: Enrichr library MGI Mammalian Phenotype Level 4 2024
Set type: genes associated with a phenotype
Resource: http://www.informatics.jax.org/

Genes (9):
- Lhcgr (luteinizing hormone/choriogonadotropin receptor)
- Fshr (follicle stimulating hormone receptor)
- Acvr2a (activin receptor IIA)
- Crtc1 (CREB regulated transcription coactivator 1)
- Npc1 (NPC intracellular cholesterol transporter 1)
- Sirt1 (sirtuin 1)
- Wnt7a (WNT family member 7A)
- Cftr (CF transmembrane conductance regulator)
- Gnrhr (gonadotropin releasing hormone receptor)

Gene set: Thin Uterus MP:0009081
